quinine chemotaxis variant
Caenorhabditis elegans, WormBase phenotype annotations

Any variation in the directed movement of a worm in response to a specific concentration gradient of the bitter tastant quinine, a water soluble molecule. In C. elegans, quinine is typically a repellant.

Identifier: WBPhenotype:0001454
Parent terms: is a bitter tastant response variant
Child terms with annotated genes: quinine chemotaxis defective (4)

Genes whose perturbation gives this phenotype (10):
- rgs-2 (RGS domain-containing protein;Regulator of G-protein signaling rgs-2): (allele) WBPaper00043948
- nhr-27 (Nuclear hormone receptor family member nhr-27): (allele) WBPaper00043948
- gcy-34 (Soluble guanylate cyclase gcy-34): (allele) WBPaper00043948
- egl-4 (cGMP-dependent protein kinase;cGMP-dependent protein kinase egl-4): (allele) WBPaper00043948
- gcy-33 (Soluble guanylate cyclase gcy-33;guanylate cyclase): (allele) WBPaper00043948
- gpb-1 (Guanine nucleotide-binding protein subunit beta-1;WD_REPEATS_REGION domain-containing protein): (RNAi) WBPaper00029323
- heri-1 (Chromo domain-containing protein): (allele) WBPaper00043948
- odr-1 (guanylate cyclase): (allele) WBPaper00043948
- rgs-3 (RGS domain-containing protein;Regulator of G-protein signaling rgs-3): (allele) WBPaper00043948
- gcy-27 (Receptor-type guanylate cyclase gcy-27): (allele) WBPaper00043948

Further genes annotated to more specific terms (2):
- grk-2 (G protein-coupled receptor kinase 2)
- W02B3.8 (ncRNA)
